Organism: Homo sapiens
Source: Probes & Drugs

Targets (4):
- PTGER2 (prostaglandin E receptor 2): biochemical pActivity 5.68
- PTGER3 (prostaglandin E receptor 3): biochemical pActivity 8.0
- PTGER1 (prostaglandin E receptor 1): biochemical pActivity 5.52
- PTGER4 (prostaglandin E receptor 4): biochemical pActivity 6.03

Compound: PD084760
